Relations of Homo sapiens MT1M in curated interaction databases, through Pathway Commons

MT1M interacts with CYSRT1 (IntAct/BioGRID) [PMID 32296183]; DDIT4L (IntAct/BioGRID) [PMID 32296183]; KRTAP17-1 (IntAct/BioGRID) [PMID 32296183]; KRTAP5-1 (IntAct/BioGRID) [PMID 32296183]; KRTAP5-9 (IntAct/BioGRID) [PMID 32296183]; MT1E (BioGRID) [PMID 33961781]; MT1G (BioGRID) [PMID 33961781]; NEFH (BioGRID) [PMID 33961781]; PAN2 (BioGRID) [PMID 23398456]; PGP (BioGRID) [PMID 33961781]; PRKN (BioGRID) [PMID 35256949]; RELB (IntAct/BioGRID) [PMID 21988832]; RPS27A (BioGRID) [PMID 33961781]; SMCP (IntAct/BioGRID) [PMID 32296183]; TPPP2 (BioGRID) [PMID 33961781]; UBA52 (BioGRID) [PMID 33961781]; UBB (BioGRID) [PMID 33961781]; UBC (BioGRID) [PMID 33961781]; UFL1 (BioGRID) [PMID 32545848].